# HP_ABNORMAL_CIRCULATING_FREE_T3_CONCENTRATION

Organism: Homo sapiens
Source: MSigDB 2026.2.Hs, Human Phenotype Ontology

Abnormal circulating free T3 concentration. A deviation from the normal concentration of free triiodothyronine (T3) in the blood circulation. A proportion of T3 is bound to plasma proteins in the blood, including mainly thyroxine binding globulin, transthyretin, and albumin. T3 that is not bound to a protein is referred to as free T3. []

Members (11):
EEFSEC, MADD, NKX2-5, OTX2, POU1F1, SECISBP2, SLC16A2, TG, THRB, TRHR, TSHR

Exact source: HP:0032209
